Organism: Escherichia coli K-12
Source: Gene Ontology annotations
Aspect: molecular function
Evidence codes: IBA biological aspect of ancestor; IDA direct assay; IEA electronic annotation

Genes annotated directly (1):
- gshB: enables, IDA PMID:6389479; IEA; IBA

GO term: glutathione synthase activity
Catalysis of the reaction: L-gamma-glutamyl-L-cysteine + ATP + glycine = ADP + glutathione + 2 H+ + phosphate.
Identifier: GO:0004363
Parent terms: is a acid-amino acid ligase activity; is a non-ribosomal peptide synthetase activity
